GO term: iodide transmembrane transporter activity
Species: Canis lupus familiaris
Database: Gene Ontology annotations
Description: Enables the transfer of iodide ions from one side of a membrane to the other.
Identifier: GO:0015111
Parent terms: is a monoatomic anion transmembrane transporter activity
Child terms with annotated genes: sodium:iodide symporter activity (1)
Aspect: molecular function
Evidence codes: IEA electronic annotation

Genes annotated directly (2):
- SLC26A4 (solute carrier family 26 member 4): enables, IEA
- SLC5A5 (solute carrier family 5 member 5): enables, IEA
